Set: Aplastic/Hypoplastic Toenail
Species: Homo sapiens
Database: Harmonizome dataset DisGeNET Gene-Phenotype Associations
Description: Absence or underdevelopment of the toenail. (Human Phenotype Ontology, HP_0010624)
Link: https://www.disgenet.org/browser/0/1/0/C1856749
Set type: phenotype
Association: gene-phenotype associations curated from genetic association studies
Measurement: genetic association by data aggregation from genome-wide association and other genetic association studies

Genes (22):
UNC80, GDF5, NOTCH1, TINF2, CTC1, GPC4, DOCK6, NHP2, EOGT, CKAP2L, WRAP53, DKC1, TERT, RBPJ, SHOX, RTEL1, DLL4, USB1, NOG, ARHGAP31, NOP10, PARN
